# resistance to enzymatic treatment: increased (1-NA-PP1)

Organism: Saccharomyces cerevisiae S288C
Source: Saccharomyces Genome Database phenotype annotations

Genes whose perturbation gives this phenotype (1):
- CBK1 (serine/threonine protein kinase CBK1): reduction of function, classical genetics PMID:19962308

Parent terms: is a resistance to enzymatic treatment: increased
